SEVERE COMBINED IMMUNODEFICIENCY DISEASE
Homo sapiens, Enrichr library ClinVar 2025

Set type: genes associated with a disease
Resource: https://www.ncbi.nlm.nih.gov/clinvar/

Genes (21):
- JAK3 (Janus kinase 3)
- AK2 (adenylate kinase 2)
- RAG1 (recombination activating 1)
- ADA (adenosine deaminase)
- TARP (TCR gamma alternate reading frame protein)
- FOXN1 (forkhead box N1)
- PKIG (cAMP-dependent protein kinase inhibitor gamma)
- LIG4 (DNA ligase 4)
- NHEJ1 (non-homologous end joining factor 1)
- DCLRE1C (DNA cross-link repair 1C)
- TTC7A (tetratricopeptide repeat domain 7A)
- PPY (pancreatic polypeptide)
- IL7R (interleukin 7 receptor)
- DOCK8 (dedicator of cytokinesis 8)
- RAG2 (recombination activating 2)
- CD3D (CD3 delta subunit of T-cell receptor complex)
- MTHFD1 (methylenetetrahydrofolate dehydrogenase, cyclohydrolase and formyltetrahydrofolate synthetase 1)
- PGM3 (phosphoglucomutase 3)
- CD3E (CD3 epsilon subunit of T-cell receptor complex)
- CD247 (CD247 molecule)
- ZAP70 (zeta chain of T cell receptor associated protein kinase 70)
